Organism: Caenorhabditis elegans
Source: Alliance of Genome Resources curated wild-type expression

Genes expressed here (39):
- ace-2 (Carboxylic ester hydrolase): (Nematoda Life Stage, in situ reporter) PMID:26705699
- acr-2 (Acetylcholine receptor subunit beta-type acr-2): (Nematoda Life Stage, in situ reporter) PMID:33378642
- acr-5 (Acetylcholine receptor subunit alpha-type acr-5): (Nematoda Life Stage, in situ reporter) PMID:33378642
- ceh-100 (Homeobox domain-containing protein): (L4 larva Ce, expression assay) PMID:32814896
- ceh-17 (Homeobox protein ceh-17): (Nematoda Life Stage, immunohistochemistry) PMID:10887091
- ceh-18 (Homeobox protein ceh-18;POU domain protein): (L4 larva Ce, in situ reporter) PMID:32814896
- ceh-20 (Homeobox protein ceh-20): (L4 larva Ce, expression assay) PMID:32814896
- ceh-21 (Homeobox protein ceh-21): (L4 larva Ce, in situ reporter) PMID:32814896
- ceh-30 (Homeobox protein ceh-30): (L4 larva Ce, in situ reporter) PMID:32814896
- ceh-38 (Homeobox protein ceh-38;One cut domain family member): (L4 larva Ce, in situ reporter) PMID:32814896
- ceh-39 (Homeobox protein ceh-39): (L4 larva Ce, in situ reporter) PMID:32814896
- ceh-41 (Homeobox domain-containing protein): (L4 larva Ce, in situ reporter) PMID:32814896
- ceh-44 (Homeobox protein cut-like ceh-44): (L4 larva Ce, expression assay) PMID:32814896
- ceh-48 (One cut domain family member): (L4 larva Ce, in situ reporter) PMID:32814896
- ceh-58 (Homeobox domain-containing protein): (L4 larva Ce, expression assay) PMID:32814896
- ceh-74 (Homeobox domain-containing protein): (L4 larva Ce, in situ reporter) PMID:32814896
- ceh-82 (Homeobox domain-containing protein): (L4 larva Ce, in situ reporter) PMID:32814896
- ceh-88 (Homeobox domain-containing protein): (L4 larva Ce, in situ reporter) PMID:32814896
- ceh-89 (Homeodomain-only protein): (L4 larva Ce, expression assay) PMID:32814896
- cfi-1 (AT-rich interactive domain-containing protein cfi-1): (Nematoda Life Stage, in situ reporter) PMID:28677525
- cho-1 (High-affinity choline transporter 1): (Nematoda Life Stage, in situ reporter) PMID:26705699
- crim-1 (Cysteine-rich motor neuron 1 protein;Cysteine-rich motor neuron 1 protein-like): (Nematoda Life Stage, in situ reporter) PMID:17869238
- dbl-1 (Protein dbl-1): (Nematoda Life Stage, in situ reporter) PMID:9847238
- efn-2 (Ephrin RBD domain-containing protein): (Nematoda Life Stage, in situ reporter) PMID:23979582
- exc-7 (RRM domain-containing protein): (newly molted young adult hermaphrodite Ce, expression assay) PMID:32550450
- flp-3 (TPLGTMRF-amide): (dauer larva Ce, in situ reporter) PMID:33378642
- lin-39 (Homeobox protein lin-39): (Nematoda Life Stage, in situ reporter) PMID:35226663; (Nematoda Life Stage, expression assay) PMID:31902393; 1 more
- lin-41 (Protein lin-41): (Nematoda Life Stage, expression assay) PMID:35622497
- mab-5 (Homeobox protein mab-5): (Nematoda Life Stage, in situ reporter) PMID:35226663; (L4 larva Ce, in situ reporter) PMID:32814896
- nmgp-1 (Neuronal Membrane GlycoProtein): (adult hermaphrodite Ce, in situ reporter) PMID:34816431
- nsy-7 (Transcription factor nsy-7): (L4 larva Ce, in situ reporter) PMID:32814896
- unc-129 (BMP-like protein unc-129): (adult Ce, in situ reporter) PMID:28677525; (Nematoda Life Stage, in situ reporter) PMID:9685266; 2 more
- unc-17 (Vesicular acetylcholine transporter unc-17): (Nematoda Life Stage, in situ reporter) PMID:26705699
- unc-3 (Transcription factor unc-3): (Nematoda Life Stage, expression assay) PMID:31902393
- unc-62 (Homeobox protein unc-62): (L4 larva Ce, in situ reporter) PMID:32814896
- unc-8 (Degenerin unc-8): (Nematoda Life Stage, in situ reporter) PMID:33378642
- vab-3 (Paired box protein 6 homolog): (L4 larva Ce, in situ reporter) PMID:32814896
- vab-7 (Homeobox protein vab-7): (Nematoda Life Stage, immunohistochemistry) PMID:11861469; (L4 larva Ce, expression assay) PMID:32814896
- zfh-2 (Zinc Finger and Homeobox;Zinc finger homeobox protein 4;Zinc finger protein): (L4 larva Ce, expression assay) PMID:32814896

Structure: DB5
Ventral cord motor neurons, innervate dorsal muscles
Identifier: WBbt:0004842
Parent terms: is a DB neuron; is a ventral cord neuron
